Organism: Saccharomyces cerevisiae S288C
Source: Gene Ontology annotations
Aspect: biological process
Evidence codes: IEA electronic annotation

Genes annotated directly (1):
- ALA1 (alanine--tRNA ligase): involved in, IEA

GO term: mitochondrial alanyl-tRNA aminoacylation
The process of coupling alanine to alanyl-tRNA in a mitochondrion, catalyzed by alanyl-tRNA synthetase. In tRNA aminoacylation, the amino acid is first activated by linkage to AMP and then transferred to either the 2'- or the 3'-hydroxyl group of the 3'-adenosine residue of the tRNA.
Identifier: GO:0070143
Parent terms: is a alanyl-tRNA aminoacylation; is a tRNA aminoacylation for mitochondrial protein translation
